Organism: Xenopus laevis
Source: Alliance of Genome Resources disease annotations
Evidence codes: IEA electronic annotation

Associated genes (2):
- wdr45b.L (WD repeat domain 45B L homeolog): implicated via orthology, IEA based on WDR45B (Hsa)
- wdr45b.S (WD repeat domain 45B S homeolog): implicated via orthology, IEA based on WDR45B (Hsa)

Further genes annotated to more specific terms (9):
- ap4m1.S (adaptor related protein complex 4 subunit mu 1 S homeolog)
- ap4s1.L (adaptor related protein complex 4, sigma 1 subunit L homeolog)
- ap4e1.S (adaptor related protein complex 4 subunit epsilon 1 S homeolog)
- kank1.S (KN motif and ankyrin repeat domains 1 S homeolog)
- add3.L (adducin 3 L homeolog)
- add3.S (adducin 3 S homeolog)
- kank1.L (KN motif and ankyrin repeat domains 1 L homeolog)
- ap4b1.L (adaptor related protein complex 4 subunit beta 1 L homeolog)
- sec31a.L (SEC31 homolog A, COPII coat complex component L homeolog)

Disease: spastic quadriplegic cerebral palsy
A spastic cerebral palsy that is characterized by non-progressive, variable spastic quadriparesis in multiple members of a family, in the absence of additional factors complicating pregnancy or birth, affecting all four limbs, and with difficulty with walking and talking.
Identifier: DOID:10970
Synonyms: inherited congenital spastic quadriplegia; inherited congenital spastic tetraplegia; quadriplegic infantile cerebral palsy; spastic quadriplegia; tetraplegic infantile cerebral palsy
Parent terms: is a spastic cerebral palsy
Child terms with annotated genes: Halperin-Birk syndrome (1); spastic quadriplegic cerebral palsy 2 (2); spastic quadriplegic cerebral palsy 3 (2); hereditary spastic paraplegia 47 (1); hereditary spastic paraplegia 50 (1); hereditary spastic paraplegia 51 (1); hereditary spastic paraplegia 52 (1)
